lysosomal membrane organization
Homo sapiens, Harmonizome dataset GO Biological Process Annotations 2023

A process that is carried out at the cellular level which results in the assembly, arrangement of constituent parts, or disassembly of a lysosomal membrane. A lysosomal membrane is the lipid bilayer surrounding the lysosome and separating its contents from the cell cytoplasm. (Gene Ontology, GO_0097212)

Link: http://amigo.geneontology.org/amigo/term/GO_0097212
Set type: biological process
Association: gene-biological process associations from curated gene annotations
Measurement: association by literature curation

Genes (12):
ATP10B CHMP1A CHMP1B CHMP2A CHMP2B CHMP3 CHMP4A CHMP4C CHMP5 CHMP6 CHMP7 LAPTM4B
